GO term: regulation of systemic acquired resistance
Species: Arabidopsis thaliana
Database: Gene Ontology annotations
Description: Any process that modulates the frequency, rate or extent of systemic acquired resistance.
Identifier: GO:0010112
Parent terms: is a regulation of response to biotic stimulus; is a regulation of defense response; is a regulation of response to external stimulus
Regulates: regulates systemic acquired resistance
Child terms with annotated genes: negative regulation of systemic acquired resistance (4); positive regulation of systemic acquired resistance (6)
Aspect: biological process
Evidence codes: IBA biological aspect of ancestor; IEA electronic annotation; IEP expression pattern; IGI genetic interaction; IMP mutant phenotype

Genes annotated directly (15):
- AT4G01895 (systemic acquired resistance (SAR) regulator protein NIMIN-1-like protein): involved in, IEA
- CBP60G (Cam-binding protein 60-like G): acts upstream of or within, IGI with SARD1 PMID:20921422
- CYP79B3 (cytochrome P450, family 79, subfamily B, polypeptide 3): acts upstream of or within, IEP PMID:20081042
- ILL5 (IAA-amino acid hydrolase ILR1-like 5): acts upstream of or within, IEP PMID:20081042
- ILL6 (IAA-amino acid hydrolase ILR1-like 6): acts upstream of or within, IEP PMID:20081042
- JAZ10 (jasmonate-zim-domain protein 10): acts upstream of or within, IEP PMID:20081042
- NIMIN-2 (NIM1-interacting 2): involved in, IEA
- NIMIN-3 (NIM1-interacting 3): involved in, IEA; IBA
- NIMIN1 (NIM1-interacting 1): acts upstream of or within, IMP PMID:15749762 | involved in, IEA; IBA
- NPR1 (regulatory protein (NPR1)): involved in, IMP PMID:9002272
- NPR3 (NPR1-like protein 3): involved in, IMP PMID:22699612; IEA
- NPR4 (NPR1-like protein 4): involved in, IMP PMID:22699612; IEA
- PAD3 (Cytochrome P450 superfamily protein): acts upstream of or within, IEP PMID:20081042
- PBS3 (Auxin-responsive GH3 family protein): involved in, IMP PMID:17918621
- SARD1 (Calmodulin binding protein-like protein): acts upstream of or within, IGI with CBP60G PMID:20921422

Further genes annotated to more specific terms (10):
- SIZ1 (DNA-binding protein with MIZ/SP-RING zinc finger, PHD-finger and SAP domain-containing protein)
- CRY1 (cryptochrome 1)
- AT1G26190 (Phosphoribulokinase / Uridine kinase family)
- SFR6 (sensitive to freezing 6)
- UGT71C3 (UDP-glucosyl transferase 71C3)
- AT5G52810 (NAD(P)-binding Rossmann-fold superfamily protein)
- CRH1 (Histidine kinase-, DNA gyrase B-, and HSP90-like ATPase family protein)
- SNI1 (negative regulator of systemic acquired resistance (SNI1))
- CRT1 (compromized recognition of TCV 1)
- JMJ14 (JUMONJI 14)
